Disease: Monosomy
Species: Homo sapiens
Database: DisGeNET, all sources
UMLS: C0026499
Class: Congenital Abnormality

Score 0.1 to 0.3 (4):
- CD34 (CD34 molecule)
- HTC2 (hypertrichosis 2 (generalized, congenital))
- TP53 (tumor protein p53)
- BAP1 (BRCA1 associated deubiquitinase 1)

Score below 0.1, mostly text-mined (209):
ABL1, CDKN2A, MECOM, CCR7, CSF3, MYC, PTEN, BCR, EGFR, GATA2, DERL1, CD19, ERBB2, FLT3, IGF1R, IKZF1, RUNX1, CD33, CTNNB1, GNAQ, KMT2A, NCAM1, SHOX, TBX1, SETBP1,
SAMD9, ALK, B2M, CSF3R, DGCR, EIF1AX, ESR1, FANCB, FGF1, GNA11, HCCS, HSPB1, HSPB2, IGH, KIT, KRAS, MTTP, NF1, NRAS, PTPN11, RARS1, RB1, SHH, SMARCB1, SRY,
STAT3, ELOC, HSPB3, SF3B1, PERP, GOLPH3, ASXL1, SAMD9L, H3P10, ADD1, ANXA7, BIRC5, APP, ATRX, CCND1, BCL6, OPN1SW, FOXL2, BRAF, CAT, CBFB, CBL, CBS, CD14, CD22,
CD68, CDKN1A, CEBPA, COL5A1, CSF1R, CSF2RA, NKX2-5, DCC, DFNB20, EGF, EGR1, ELAVL2, EPO, ESD, ETV6, EVPL, EWSR1, FBN2, FGF3, FGFR2, FRA7G, FUT1, GATA4, GUSB, HLA-DOA,
HLA-F, HLA-J, HMBS, IDH1, IFNA2, IGF1, IGFBP3, IL1A, IL1B, IL2, IL3RA, IL10, ITGAM, LAMC2, SMAD4, MECP2, MPO, MSX1, MYH11, NF2, NPM1, NTRK1, OPRD1, PAX2, PDGFRA,
PECAM1, PGR, ABCB1, PIK3CA, PIK3CG, PML, PMP22, PRKCZ, PSPH, PXMP2, RANBP2, RING1, BRD2, RPS14, RRAS, S100B, SDHD, SKI, SLC6A4, SMARCA2, SOD1, STAT1, STAT5A, STAT5B, TARBP2,
TBX5, TERT, TFAP2A, TFPI, THY1, TIMP3, TOP2A, TPT1, TNFRSF4, TYRO3, KDM6A, VDR, VIM, VIPR2, MOGS, CLLS2, CDK5R1, CD163, EDIL3, RASA4, SLC25A15, LRRC17, EFS, DDX17, CDC42EP3,
PTGES3, CHL1, NES, TMED10, EPB41L3, TBC1D9, JPT1, ZBTB7A, TET2, CHD7, CNDP2, LXN, SLC12A9, PDXP, AVEN, XPO5, PCDH10, MRTFA, ACTR6, RBM15, BIRC7, SYVN1, GLIS2, SHANK3, DERL3,
RBM45, CREBRF, CNKSR3, TMED10P1, LIN28B, OCM, MIR595, MIR92B, H3P17
